Organism: Homo sapiens
Source: DisGeNET, all sources
Class: Finding

Score 0.1 to 0.3 (6):
FLNA FUCA1 PDE4D PRKAR1A MAP3K7 SIX2

Disease: Absent/hypoplastic paranasal sinuses
UMLS: C1856639
